PMC9538974-JCB 202111137 TableS3.xlsx-AD16 EX527 Up Genes GO BP-Unnamed 146
Homo sapiens, Enrichr library Rummagene signatures

Study: PMC9538974
Set type: gene sets mined from supplementary tables of open-access papers
Resource: https://rummagene.com/

Labelled up (13):
PTPN3, TBC1D9B, WDR1, USO1, MT-ND4, PCDHGA10, LRP5, PDXK, IL16, BRINP1, MINAR1, CCNI, SLCO3A1
